Organism: Homo sapiens
Source: miRecords validated targets

Validated targets (1):
- RB1 (RB transcriptional corepressor 1): PMID 19175831

microRNA: has-mir-106a
